Organism: Homo sapiens
Source: DisGeNET, all sources
Class: Neoplastic Process

Score below 0.1, mostly text-mined (22):
- TP53 (tumor protein p53)
- ASCL1 (achaete-scute family bHLH transcription factor 1)
- BAX (BCL2 associated X, apoptosis regulator)
- CCND1 (cyclin D1)
- BCL2 (BCL2 apoptosis regulator)
- BCR (BCR activator of RhoGEF and GTPase)
- CASP8 (caspase 8)
- CDK6 (cyclin dependent kinase 6)
- CDKN2A (cyclin dependent kinase inhibitor 2A)
- DMBT1 (deleted in malignant brain tumors 1)
- EGFR (epidermal growth factor receptor)
- NRG1 (neuregulin 1)
- PTEN (phosphatase and tensin homolog)
- SOX2 (SRY-box transcription factor 2)
- SST (somatostatin)
- STAT3 (signal transducer and activator of transcription 3)
- DYNLL1 (dynein light chain LC8-type 1)
- DLEC1 (DLEC1 cilia and flagella associated protein)
- DLC1 (DLC1 Rho GTPase activating protein)
- RASSF1 (Ras association domain family member 1)
- MPRIP (myosin phosphatase Rho interacting protein)
- DNAJC15 (DnaJ heat shock protein family (Hsp40) member C15)

Disease: Supratentorial Embryonal Tumor, Not Otherwise Specified
UMLS: C1336538
